# positive regulation of pseudopodium assembly

Organism: Homo sapiens
Source: Harmonizome dataset GO Biological Process Annotations 2025
Set type: biological process
Association: gene-biological process associations from curated gene annotations
Measurement: association by literature curation

Any process that activates or increases the frequency, rate or extent of the assembly of pseudopodia. (Gene Ontology, GO_0031274)

Genes (12):
- C15orf62 (chromosome 15 open reading frame 62)
- CCL21 (C-C motif chemokine ligand 21)
- CCR7 (C-C motif chemokine receptor 7)
- CDC42 (cell division cycle 42)
- CDC42EP1 (CDC42 effector protein 1)
- CDC42EP2 (CDC42 effector protein 2)
- CDC42EP3 (CDC42 effector protein 3)
- CDC42EP4 (CDC42 effector protein 4)
- CDC42EP5 (CDC42 effector protein 5)
- F2RL1 (F2R like trypsin receptor 1)
- PROC (protein C, inactivator of coagulation factors Va and VIIIa)
- WASHC1 (WASH complex subunit 1)

Link: http://amigo.geneontology.org/amigo/term/GO:0031274
